500 top upregulated genes from SARS-CoV-2 infection at 24 HPI from GSE157852
Homo sapiens, Enrichr library COVID-19 Related Gene Sets 2021

Study: GSE157852
Set type: gene sets from coronavirus studies: infection signatures, host interactors and screen hits
Resource: https://maayanlab.cloud/covid19/

Genes (429):
SLC43A3, AMTN, MME, EPPK1, JUN, BAALC, HERC3, BTBD10, AHR, SOX11, NT5DC3, ETV3, TRIM22, TMEM144, GNG12, ATF3, SERPINA1, GABRA2, ADAMTS1, KLHL5, RYK, HKDC1, PAWR, DCAF13, NRP2,
ELL2, KLF6, SEC24A, POU2F3, CTHRC1, RAI14, EDARADD, RFTN1, HIVEP1, FRMD6, NRCAM, DIO2, MYO1E, MYH9, LRCH2, LAMC2, RUNX1, STK38L, DRAM1, SEL1L3, NME1, IL1RAP, NEDD4, TMEM158, FOXP1,
ARL8B, CAPN2, IL13RA1, PRKCB, VMP1, FNBP1L, TNFAIP3, ANKRD33B, CYLD, MYL12A, TAGLN, SLC5A12, KBTBD8, KLHL4, RNASE1, FST, COL4A1, NFIB, CDKN3, ADTRP, NFIL3, ITPR2, CSRP1, GALNT13, SCIN,
EXT1, F2RL2, TM4SF1, HS3ST3A1, PTP4A2, ACTN1, ODAM, ANKRD45, ATP13A3, ATP6V1C1, PCDH7, LPP, FERMT2, ARL14, TMEM45B, SEC61G, FBXO32, CRIM1, E2F3, PDE5A, KCTD3, F2RL1, CLK1, PANK1, TNFRSF12A,
MAP4K5, ANXA3, FN1, PGM2L1, SYTL2, S100A2, ME2, ANO4, STMN1, ALCAM, LRRC8C, UGCG, SLFN11, GLIPR1, GPR87, FNDC3B, OXCT1, HMOX1, TSC22D2, SPOCD1, CDH18, OTUD3, WWTR1, SPRY4, LRRC20,
SAMD4A, WASL, RUNX2, CAP2, PTK2, TUBA1A, NUAK1, HSD17B2, FAM110C, AHNAK2, PHLDA1, WEE1, XPR1, SOX4, COL1A1, DST, CD47, PTP4A1, IL1RAPL1, KLF7, SYNJ2, NABP1, TMOD3, ACSL1, LIMA1,
FLNB, BZW1, TOX, MYL12B, MYO5B, GBE1, VIM, BMAL2, SLC26A7, ARHGEF3, ENC1, PHLDB2, PICALM, GADD45B, UBL3, CTSV, FSTL5, THBS1, ABCC5, BHLHE40, COL17A1, NOA1, RBPJ, CCNG2, FBXL2,
HES1, LETM2, RARB, CTTNBP2NL, MYC, ITGA5, IER3, SOCS6, ANXA2, GPR63, RBBP8, ARAP2, IGFBP3, IL32, SFR1, MYLK, PLAUR, ZNF267, DEPDC1B, LEMD1, INA, IFRD1, ACTA2, TIMP3, MET,
PAK2, ZFP36L2, GRIA1, IRS1, DCLK1, RGS5, CNTN2, NES, AMOTL2, HGF, SLC25A32, SUSD5, FRYL, OCIAD2, TBC1D23, CCL7, RAB31, CD55, BBOX1, PIP4K2A, SSH2, LIPG, GJA1, CYP1B1, ADAM9,
XIRP1, ABL2, CHN1, HBEGF, TMSB4X, RYBP, HMGCS1, EDN1, PELI1, S100A11, PTHLH, IL18, EMP1, RGS4, CD44, DUSP5, RABGGTB, LIF, ATXN1, SLC7A1, GEM, F2R, FNDC3A, CPA4, DDIT4,
RDH10, VCL, GMNC, PMEPA1, TNFRSF9, ASPN, ANO6, PHACTR4, ANXA1, RHOBTB3, PTAFR, DGKA, GCH1, SLC30A10, PABPC5, RNF217, EVA1A, FHL2, TMCC3, GADD45A, ANKRD1, FGF1, AJUBA, ITGA3, PARPBP,
STAM, ZSWIM6, TPM1, SPECC1, PPP4R1, ACAT2, SSH1, PPFIBP1, GPNMB, SERPINE1, PLAU, CDH11, AADAT, DDIT4L, RND3, ITGB1, IL17RD, PRDX6, CCKAR, NEDD9, CCL2, GLIPR2, KLHL20, ELK3, FEM1C,
EHD4, PALLD, GBP3, SERPINB8, SGK1, ARID5B, OSMR, RAPGEF6, FOSL2, SEMA3C, BNIP3L, AFF4, MYOF, CD46, GABRG2, NRIP1, CAB39, ACTG2, HPS5, CD274, COL11A1, CLIC4, MYL6, OXTR, PDGFB,
GPR137B, DPYD, TSPAN2, SERTAD4, GLRX, LMO7, IL11, MEST, DUSP6, EDIL3, ETV1, RALYL, GJC1, TES, CORO1C, TPM4, PELI2, LDLRAD4, PPP1R3B, MBNL2, GBP1, ADM, CCL20, BACH2, SGPL1,
SKIL, KLF10, LAPTM4B, PCDH11Y, ADAM19, AIF1L, CDKN2B, ITGAV, HIVEP2, CREB5, LTBP2, GNAQ, DDAH1, PRKAB2, VCAN, KDM7A, DCUN1D3, NUAK2, RAB3GAP1, LRRC8A, ANXA13, KCTD11, COL8A1, FAM91A1, LOX,
CSRNP1, RCAN1, TM4SF18, UAP1, THADA, ETS1, SLC19A2, DIRAS3, SRGAP1, COPG2, AKAP12, PCGF5, PDGFC, COTL1, STMN2, GCNT1, GAD1, S100A10, TMC7, FAM221A, CDCP1, PRSS23, PLS1, GTF2F2, CDC50A,
PLS3, RASA2, AXL, INSIG2, HSPA13, KLF5, DSEL, CA12, CALD1, NFASC, RAP2B, GCSAM, SLC4A7, PPIL4, EFCAB5, KCTD4, DHX29, SH3RF2, IDS, PPA1, CD68, NAV1, ARRDC3, ENAH, RBPMS,
ERRFI1, SERPINA3, S100A6, RNF19A
